Organism: Macaca mulatta
Source: Gene Ontology annotations
Aspect: cellular component
Evidence codes: IEA electronic annotation

Genes annotated directly (2):
- ATRX (ATRX chromatin remodeler): located in, IEA
- SIRT6 (sirtuin 6): located in, IEA

GO term: chromosome, subtelomeric region
A region of the chromosome, adjacent to the telomere (on the centromeric side) that contains repetitive DNA and sometimes genes. This region is usually heterochromatin.
Identifier: GO:0099115
Synonyms: subtelomere
Parent terms: is a chromosome, telomeric region
